Disease: distal arthrogryposis
Species: Drosophila melanogaster
Database: Alliance of Genome Resources disease annotations
Description: A muscle tissue disease characterized by congenital joint contractures of hand and feet.
Identifier: DOID:0050646
Synonyms: distal arthrogryposis multiplex congenita
Parent terms: is a arthrogryposis multiplex congenita; is a muscle tissue disease
Child terms with annotated genes: distal arthrogryposis type 5D (3); distal arthrogryposis type 1 (5); distal arthrogryposis type 7 (1); Freeman-Sheldon syndrome (1); distal arthrogryposis type 3 (2); distal arthrogryposis type 5 (2); Schaaf-Yang syndrome (2); X-linked spinal muscular atrophy 2 (1); Distal Arthrogryposis Type 2 (5)
Evidence codes: IEA electronic annotation

Associated genes (12):
- Nepl8 (Neprilysin-like 8): implicated via orthology, IEA based on Ecel1 (Mmu)
- Tm1 (Tropomyosin 1): implicated via orthology, IEA based on TPM2 (Hsa)
- wupA (wings up A): implicated via orthology, IEA based on Tnni2 (Mmu)
- Nepl6 (Neprilysin-like 6): implicated via orthology, IEA based on Ecel1 (Mmu)
- frma (fra mauro): implicated via orthology, IEA based on Ecel1 (Mmu)
- Pzl (Piezo-like): implicated via orthology, IEA based on PIEZO2 (Hsa)
- Piezo (piezo): implicated via orthology, IEA based on PIEZO2 (Hsa)
- Mhc (Myosin heavy chain): implicated, CEA (Mhc<10>|P{Mhc.Y583S}unspecified) PMID:30379605; CEA (Mhc<10>|P{Mhc.R672C}unspecified) PMID:30379605; CEA (Mhc<10>|P{Mhc.T178I}unspecified) PMID:30379605 | implicated via orthology, IEA based on smyhc1 (Dre)
- Nep7 (Neprilysin 7): implicated via orthology, IEA based on Ecel1 (Mmu)
- stl (stall): implicated via orthology, IEA based on ADAMTS15 (Hsa)
- MnM (myomesin and myosin binding protein): implicated via orthology, IEA based on mybpc1 (Dre)
- Tm2 (Tropomyosin 2): implicated via orthology, IEA based on TPM2 (Hsa)

Further genes annotated to more specific terms (8):
- Nep5 (Neprilysin 5)
- Mlc2 (Myosin light chain 2)
- Uba1 (Ubiquitin activating enzyme 1)
- Cyfip (Cytoplasmic FMR1 interacting protein)
- Nepl20 (Neprilysin-like 20)
- Nep6 (Neprilysin 6)
- up (upheld)
- MAGE (MAGE)
